Transcription factor: Elf1 (E74 like ETS transcription factor 1)
Organism: Mus musculus
Source: TFLink, small- and large-scale evidence (part 1 of 3)

Targets (9546):
1110004F10Rik, 1500011B03Rik, 1700001O22Rik, 1700010I14Rik, 1700020L13Rik, 1700056E22Rik, 1700064H15Rik, 1810010H24Rik, 1810024B03Rik, 1810062G17Rik, 2010109A12Rik, 2010315B03Rik, 2210016L21Rik, 2210418O10Rik, 2310022A10Rik, 2310033P09Rik, 2310057M21Rik, 2310061I04Rik, 2410002F23Rik, 2510039O18Rik, 2610021A01Rik, 2700049A03Rik, 2810021J22Rik, 2810408A11Rik, 3110001I22Rik,
3110070M22Rik, 3300002I08Rik, 4833439L19Rik, 4921504E06Rik, 4930404H24Rik, 4930503L19Rik, 4930518I15Rik, 4930519G04Rik, 4930519P11Rik, 4930522L14Rik, 4930523C07Rik, 4930524J08Rik, 4930544D05Rik, 4930553M12Rik, 4930558K02Rik, 4931422A03Rik, 4933406P04Rik, 4933411G06Rik, 4933424G06Rik, 4933427D14Rik, 4933430I17Rik, 6030452D12Rik, 6430550D23Rik, 9130213A22Rik, 9130230L23Rik,
9430015G10Rik, 9530068E07Rik, A130057D12Rik, A330017A19Rik, A630001G21Rik, A630095N17Rik, A730061H03Rik, A830005F24Rik, A930009A15Rik, A930033H14Rik, AA474408, Aaas, Aacs, Aagab, Aak1, Aamdc, Aamp, Aar2, Aars1, Aars2, Aarsd1, Aasdh, Aasdhppt, Aatf, Aatk,
AB124611, Abca1, Abca17, Abca2, Abca3, Abca4, Abca5, Abca7, Abcb10, Abcb6, Abcb7, Abcb8, Abcb9, Abcc10, Abcc4, Abcc5, Abcd1, Abcd4, Abce1, Abcf1, Abcf2, Abcf3, Abcg1, Abcg2, Abhd10,
Abhd11, Abhd12, Abhd13, Abhd14a, Abhd14b, Abhd16a, Abhd17a, Abhd17b, Abhd17c, Abhd18, Abhd2, Abhd4, Abhd6, Abi1, Abi2, Abi3, Abitram, Abl1, Abl2, Ablim1, Ablim2, Abr, Abracl, Abraxas2, Abt1,
Abtb1, Abtb2, Abtb3, Acaa1a, Acaa2, Acaca, Acacb, Acad10, Acad11, Acad12, Acad8, Acad9, Acadm, Acads, Acadsb, Acadvl, Acap2, Acap3, Acat1, Acat2, Acbd3, Acbd4, Acbd5, Acbd6, Accs,
Acd, Acer2, Acer3, Ache, Acin1, Ackr3, Acly, Aco1, Aco2, Acot13, Acot2, Acot7, Acot8, Acot9, Acox1, Acox3, Acp2, Acp3, Acp5, Acp6, Acsf2, Acsf3, Acsl3, Acsl4, Acss2,
Actb, Actg1, Actg2, Actl6a, Actn3, Actn4, Actr10, Actr1a, Actr1b, Actr2, Actr3, Actr6, Actr8, Acvr2a, Acvr2b, Acvrl1, Acy1, Acy3, Acyp1, Adam10, Adam11, Adam15, Adam17, Adam3, Adam33,
Adam9, Adamts10, Adamts6, Adamtsl5, Adap1, Adar, Adarb1, Adat1, Adat3, Adck1, Adck2, Adck5, Adcy3, Adcy7, Adcy9, Add1, Add3, Adgre4, Adgre5, Adgrl1, Adh5, Adipor1, Adipor2, Adk, Adnp,
Adnp2, Ado, Adpgk, Adprh, Adprm, Adprs, Adra1a, Adrm1, Adsl, Adss1, Adss2, Adtrp, Aebp2, Aen, Afap1l2, Aff1, Aff4, Afg1l, Afg2a, Afg3l2, Afmid, Aftph, Aga, Agap3, Agbl3,
Agbl5, Agfg1, Agfg2, Aggf1, Agk, Agl, Agmo, Ago1, Ago2, Ago3, Agpat1, Agpat2, Agpat3, Agpat4, Agps, Agrp, Agtpbp1, Agtrap, Ahctf1, Ahcy, Ahcyl1, Ahcyl2, Ahdc1, Ahi1, Ahsa1,
AI987944, Aida, Aif1, Aifm1, Aifm2, Aim2, Aimp1, Aimp2, Aip, Aire, Airim, Ak1, Ak2, Ak3, Ak5, Ak6, Ak8, Ak9, Akap1, Akap10, Akap11, Akap13, Akap7, Akap8, Akip1,
Akirin1, Akirin2, Akna, Akr1a1, Akr1b1, Akr1b10, Akr1c12, Akr1c13, Akr1e1, Akr7a5, Akt1, Akt1s1, Akt2, Aktip, Alad, Alcam, Aldh16a1, Aldh1b1, Aldh3a2, Aldh6a1, Aldh7a1, Aldh8a1, Aldh9a1, Aldoa, Aldoc,
Alg1, Alg10, Alg11, Alg12, Alg13, Alg14, Alg2, Alg3, Alg5, Alg8, Alg9, Alkbh1, Alkbh2, Alkbh3, Alkbh4, Alkbh6, Alkbh7, Alkbh8, Alox5ap, Alox8, Aloxe3, Alpl, Als2, Als2cl, Alyref,
Alyref2, Alyreffm1, Amacr, Ambra1, Amd1, Amdhd1, Amdhd2, Amer1, Amer3, Amfr, Amigo1, Amigo3, Ammecr1l, Amn1, Amotl1, Ampd2, Ampd3, Amz1, Amz2, Anapc1, Anapc10, Anapc11, Anapc13, Anapc15, Anapc16,
Anapc2, Anapc4, Anapc5, Anapc7, Ang, Angel1, Angel2, Ank1, Ank3, Ankdd1b, Ankfy1, Ankhd1, Ankib1, Ankk1, Ankle1, Ankle2, Ankra2, Ankrd12, Ankrd13a, Ankrd13b, Ankrd13c, Ankrd13d, Ankrd16, Ankrd17, Ankrd24,
Ankrd27, Ankrd28, Ankrd35, Ankrd37, Ankrd39, Ankrd40, Ankrd42, Ankrd44, Ankrd46, Ankrd48, Ankrd54, Ankrd6, Anks1, Anks3, Ankzf1, Ano10, Ano6, Ano7, Ano8, Anp32a, Anp32b, Anp32e, Anpep, Antkmt, Antxr2,
Anxa11, Anxa3, Anxa4, Anxa5, Aoah, Ap1ar, Ap1b1, Ap1g1, Ap1g2, Ap1m1, Ap1s1, Ap1s2, Ap2a1, Ap2a2, Ap2b1, Ap2m1, Ap2s1, Ap3b1, Ap3d1, Ap3m1, Ap3m2, Ap3s1, Ap3s2, Ap4b1, Ap4e1,
Ap4m1, Ap5b1, Ap5s1, Ap5z1, Apaf1, Apba3, Apbb1ip, Apbb2, Apbb3, Apc, Apcs, Apeh, Apex1, Apex2, Aph1a, Api5, Aplf, Aplp2, Apmap, Apobec1, Apobec3, Apobr, Apold1, Apool, App,
Appbp2, Appl1, Appl2, Aprt, Aptx, Aqp9, Aqr, Araf, Arap1, Arap2, Arb2a, Arc, Arcn1, Arel1, Arf1, Arf2, Arf3, Arf4, Arf5, Arf6, Arfgap1, Arfgap2, Arfgap3, Arfgef1, Arfgef2,
Arfip1, Arfip2, Arfrp1, Arg1, Arhgap1, Arhgap10, Arhgap11a, Arhgap12, Arhgap15, Arhgap17, Arhgap18, Arhgap19, Arhgap22, Arhgap23, Arhgap25, Arhgap26, Arhgap27, Arhgap30, Arhgap39, Arhgap4, Arhgap45, Arhgap9, Arhgdia, Arhgdib, Arhgef1,
Arhgef10, Arhgef10l, Arhgef11, Arhgef12, Arhgef2, Arhgef3, Arhgef40, Arhgef7, Arid1a, Arid1b, Arid2, Arid3a, Arid3b, Arid4a, Arid4b, Arid5a, Arih1, Arih2, Ark2n, Arl1, Arl11, Arl13b, Arl14ep, Arl15, Arl16,
Arl2, Arl2bp, Arl3, Arl4a, Arl4c, Arl4d, Arl5a, Arl5b, Arl5c, Arl6, Arl6ip1, Arl6ip4, Arl6ip5, Arl6ip6, Arl8a, Arl8b, Armc1, Armc10, Armc6, Armc7, Armc8, Armc9, Armcx2, Armcx5, Armh1,
Armh3, Arnt, Arpc1a, Arpc1b, Arpc2, Arpc3, Arpc4, Arpc5, Arpc5l, Arpp19, Arpp21, Arrb1, Arrb2, Arrdc1, Arrdc2, Arrdc3, Arsa, Arsk, Art2b, Arv1, Asah1, Asap1, Asb1, Asb10, Asb15,
Asb3, Asb6, Asb7, Asb8, Ascc1, Ascc2, Ascc3, Asf1a, Asf1b, Ash1l, Ash2l, Asic3, Asl, Asnsd1, Asph, Aspm, Aspscr1, Asrgl1, Ass1, Aste1, Astl, Asxl1, Asxl2, Atad1, Atad2,
Atad2b, Atad3a, Atad5, Atat1, Ate1, Atf1, Atf2, Atf4, Atf5, Atf6, Atf6b, Atf7, Atf7ip, Atg10, Atg101, Atg12, Atg13, Atg14, Atg16l1, Atg16l2, Atg2a, Atg2b, Atg3, Atg4a, Atg4b,
Atg4c, Atg4d, Atg5, Atg7, Atg9a, Atic, Atl1, Atl2, Atl3, Atm, Atmin, Atn1, Atoh8, Atosa, Atosb, Atox1, Atp10d, Atp11a, Atp11b, Atp11c, Atp13a1, Atp13a2, Atp13a3, Atp1a1, Atp1a2,
Atp1a3, Atp1b1, Atp1b2, Atp1b3, Atp23, Atp2a3, Atp2b1, Atp2b4, Atp2c1, Atp5f1a, Atp5f1b, Atp5f1c, Atp5f1d, Atp5f1e, Atp5mc1, Atp5mc2, Atp5mc3, Atp5me, Atp5mf, Atp5mg, Atp5mj, Atp5mk, Atp5pb, Atp5pd, Atp5pf,
Atp5po, Atp6ap1, Atp6v0a1, Atp6v0a2, Atp6v0b, Atp6v0c, Atp6v0d1, Atp6v0e, Atp6v1a, Atp6v1b2, Atp6v1c1, Atp6v1d, Atp6v1e1, Atp6v1f, Atp6v1g2, Atp6v1h, Atp7a, Atp7b, Atp8a1, Atp8b2, Atp8b4, Atp8b5, Atp9a, Atp9b, Atpaf1,
Atpaf2, Atpsckmt, Atr, Atraid, Atrip, Atrn, Atrx, Atxn10, Atxn1l, Atxn2, Atxn2l, Atxn3, Atxn7, Atxn7l1, Atxn7l2, Atxn7l3, Atxn7l3b, AU040320, AU041133, Auh, Aunip, Aup1, Aurka, Aurkaip1, Aurkb,
Aven, Avl9, AW146154, AW554918, Axdnd1, Axin1, Axin2, Axl, Azi2, Azin1, Azin2, B230217C12Rik, B230307C23Rik, B2m, B3galnt2, B3galt4, B3galt5, B3galt6, B3gat3, B3gnt2, B3gnt5, B4galt1, B4galt3, B4galt5, B4galt6,
B4galt7, B4gat1, B930094E09Rik, B9d1, B9d2, Babam1, Babam2, Bacc1, Bach1, Bach2, Bad, Bag1, Bag4, Bag5, Bag6, Bahd1, Baiap2, Bak1, Banf1, Bank1, Banp, Bap1, Bard1, Batf, Batf2,
Bax, Baz1a, Baz1b, Baz2a, Baz2b, Bbc3, Bbip1, Bbof1, Bbs1, Bbs10, Bbs12, Bbs4, Bbs5, Bbs7, Bbs9, Bbx, BC024978, BC025920, BC035044, BC049762, Bcap29, Bcap31, Bcas3, Bcat2, Bccip,
Bcdin3d, Bckdha, Bckdhb, Bckdk, Bcl10, Bcl11a, Bcl11b, Bcl2a1b, Bcl2a1d, Bcl2l1, Bcl2l11, Bcl2l12, Bcl2l13, Bcl2l14, Bcl2l2, Bcl3, Bcl6b, Bcl7a, Bcl7c, Bclaf1, Bclaf3, Bcor, Bcorl1, Bcr, Bcs1l,
Bdh1, Bdp1, Becn1, Bend5, Bend6, Bet1, Bet1l, Bfar, Bfsp2, Bhlhb9, Bhlhe40, Bicd2, Bicdl1, Bid, Bin2, Bin3, Birc2, Birc3, Birc5, Birc6, Bivm, Blcap, Blm, Blmh, Blnk,
Bloc1s1, Bloc1s2, Bloc1s3, Bloc1s4, Bloc1s5, Bloc1s6, Bltp3b, Blvra, Blvrb, Blzf1, Bmal1, Bmal2, Bmf, Bmi1, Bmp2k, Bmp8a, Bmpr1a, Bms1, Bmyc, Bnip1, Bnip2, Bnip3, Bnip3l, Bod1, Bod1l,
Bok, Bola1, Bola2, Bola3, Boll, Bop1, Bora, Borcs5, Borcs6, Borcs7, Borcs8, Bpgm, Bpnt2, Bptf, Braf, Brap, Brat1, Brca1, Brca2, Brcc3, Brd1, Brd10, Brd2, Brd3, Brd4,
Brd7, Brd8, Brd9, Brf1, Brf2, Bri3bp, Brip1, Brix1, Brme1, Brms1, Brms1l, Brox, Brpf1, Brsk2, Brwd1, Brwd3, Bscl2, Bsdc1, Bsg, Bsnd, Bst2, Btaf1, Btbd1, Btbd10, Btbd16,
Btbd19, Btbd2, Btbd6, Btbd7, Btbd8, Btbd9, Btd, Btf3, Btf3l4, Btg1, Btg2, Btg3, Btk, Btla, Btnl10, Btnl9, Btrc, Bub1, Bub1b, Bub3, Bud13, Bud23, Bud31, Bysl, Bzw1,
Bzw2, C130050O18Rik, C1d, C1galt1, C1galt1c1, C1qb, C1qbp, C1qc, C1qtnf6, C1rl, C2cd2l, C2cd3, C3, C730034F03Rik, C8g, Ca11, Ca13, Ca5a, Ca7, Ca9, Caap1, Cab39, Cab39l, Cabcoco1, Cabin1,
Cables2, Cabp1, Cabp2, Cabyr, Cacfd1, Cacna1a, Cacnb1, Cacnb3, Cacng8, Cactin, Cacul1, Cacybp, Cad, Cadm4, Cage1, Calcoco1, Calcrl, Calhm2, Calhm6, Calm1, Calm2, Calm3, Calr, Calr3, Calu,
Camk1d, Camk2b, Camk2d, Camkk2, Camkmt, Caml, Camsap2, Camta1, Camta2, Cand1, Cant1, Canx, Cap1, Capn1, Capn10, Capn15, Capn3, Capn7, Capns1, Caprin1, Caprin2, Capsl, Capza1, Capza2, Capzb,
Card10, Card11, Card19, Card6, Card9, Carf, Carinh, Carm1, Carnmt1, Cars1, Cars2, Casc3, Cask, Caskin2, Casp1, Casp2, Casp3, Casp4, Casp6, Casp8, Casp8ap2, Casp9, Cast, Castor2, Cat,
Catsper2, Catspere2, Catsperg1, Cbarp, Cbfa2t2, Cbfb, Cbl, Cblb, Cblc, Cbll1, Cbln3, Cbr3, Cbr4, Cbx1, Cbx4, Cbx5, Cbx6, Cbx7, Cbx8, Cby1, Cc2d1a, Cc2d1b, Ccar2, Ccdc107, Ccdc116,
Ccdc117, Ccdc12, Ccdc122, Ccdc124, Ccdc126, Ccdc127, Ccdc134, Ccdc136, Ccdc137, Ccdc138, Ccdc14, Ccdc146, Ccdc15, Ccdc150, Ccdc157, Ccdc163, Ccdc167, Ccdc17, Ccdc171, Ccdc174, Ccdc18, Ccdc180, Ccdc181, Ccdc184, Ccdc186,
Ccdc191, Ccdc192, Ccdc22, Ccdc25, Ccdc28a, Ccdc28b, Ccdc30, Ccdc32, Ccdc34, Ccdc38, Ccdc39, Ccdc40, Ccdc43, Ccdc47, Ccdc50, Ccdc51, Ccdc57, Ccdc59, Ccdc61, Ccdc62, Ccdc66, Ccdc69, Ccdc71, Ccdc73, Ccdc74a,
Ccdc77, Ccdc78, Ccdc82, Ccdc83, Ccdc85b, Ccdc85c, Ccdc86, Ccdc87, Ccdc88a, Ccdc88b, Ccdc88c, Ccdc9, Ccdc90b, Ccdc91, Ccdc92, Ccdc93, Ccdc97, Cchcr1, Ccin, Ccl2, Ccl25, Ccl27a, Ccl3, Ccl4, Ccl6,
Ccl9, Ccm2, Ccn4, Ccna2, Ccnb1, Ccnb2, Ccnc, Ccnd2, Ccnd3, Ccndbp1, Ccne1, Ccnf, Ccng1, Ccng2, Ccnh, Ccni, Ccnj, Ccnjl, Ccnk, Ccnl1, Ccnl2, Ccno, Ccnq, Ccnt1, Ccnt2,
Ccny, Ccnyl1, Ccp110, Ccpg1, Ccr4, Ccr5, Ccr7, Ccs, Ccsap, Ccser2, Cct2, Cct3, Cct4, Cct5, Cct6b, Cct7, Cct8, Ccz1, Cd14, Cd151, Cd160, Cd164, Cd180, Cd1d1, Cd1d2,
Cd200, Cd200r1, Cd200r3, Cd226, Cd244a, Cd247, Cd27, Cd274, Cd2ap, Cd2bp2, Cd300a, Cd300e, Cd300ld, Cd300ld3, Cd300lf, Cd320, Cd37, Cd3d, Cd3e, Cd3g, Cd40, Cd40lg, Cd44, Cd46, Cd47,
Cd48, Cd5, Cd52, Cd53, Cd6, Cd69, Cd70, Cd72, Cd74, Cd79a, Cd79b, Cd81, Cd82, Cd83, Cd84, Cd86, Cd96, Cdadc1, Cdan1, Cdc123, Cdc14a, Cdc14b, Cdc16, Cdc20, Cdc23,
Cdc25a, Cdc25b, Cdc25c, Cdc26, Cdc27, Cdc34, Cdc37, Cdc37l1, Cdc40, Cdc42, Cdc42bpb, Cdc42bpg, Cdc42ep4, Cdc42se1, Cdc42se2, Cdc45, Cdc50a, Cdc6, Cdc73, Cdca2, Cdca3, Cdca4, Cdca5, Cdca8, Cdh23,
Cdin1, Cdip1, Cdipt, Cdiptos, Cdk1, Cdk10, Cdk11b, Cdk12, Cdk13, Cdk14, Cdk16, Cdk17, Cdk18, Cdk19, Cdk2, Cdk20, Cdk2ap1, Cdk2ap2, Cdk4, Cdk5, Cdk5rap1, Cdk5rap2, Cdk5rap3, Cdk7, Cdk8,
Cdk9, Cdkal1, Cdkl2, Cdkl3, Cdkl4, Cdkn1a, Cdkn2a, Cdkn2aip, Cdkn2d, Cdkn3, Cdnf, Cdon, Cdpf1, Cdr2, Cdr2l, Cds2, Cdt1, Cdv3, Cdyl, Cebpd, Cebpe, Cebpg, Cebpz, Cebpzos, Celf1,
Celf2, Celf3, Celsr1, Celsr3, Cemip, Cemip2, Cenatac, Cenpa, Cenpc1, Cenpe, Cenpf, Cenph, Cenpi, Cenpk, Cenpl, Cenpo, Cenpp, Cenps, Cenpt, Cenpu, Cenpw, Cenpx, Cep104, Cep112, Cep120,
Cep128, Cep131, Cep135, Cep152, Cep162, Cep164, Cep170, Cep170b, Cep19, Cep192, Cep20, Cep250, Cep290, Cep295, Cep350, Cep41, Cep44, Cep55, Cep57, Cep57l1, Cep63, Cep68, Cep70, Cep72, Cep76,
Cep78, Cep83, Cep85, Cep89, Cep95, Cep97, Cercam, Cerk, Cerkl, Cers2, Cers4, Cers5, Cert1, Ces2c, Ces2g, Cetn2, Cetn3, Cetn4, Cfap119, Cfap126, Cfap184, Cfap20, Cfap210, Cfap221, Cfap251,
Cfap298, Cfap299, Cfap300, Cfap36, Cfap410, Cfap45, Cfap46, Cfap52, Cfap54, Cfap57, Cfap58, Cfap61, Cfap65, Cfap73, Cfap74, Cfap77, Cfap97, Cfap97d1, Cfdp1, Cfl1, Cflar, Cgas, Cggbp1, Cgrrf1, Chac1,
Chac2, Chaf1a, Chaf1b, Champ1, Chchd1, Chchd2, Chchd2l2, Chchd3, Chchd4, Chchd5, Chchd6, Chchd7, Chd1l, Chd2, Chd4, Chd5, Chd6, Chd7, Chd8, Chd9, Chek2, Cherp, Chfr, Chi3l1, Chic2,
Chid1, Chil5, Chka, Chkb, Chm, Chmp1a, Chmp1b2, Chmp2a, Chmp2b, Chmp3, Chmp4b, Chmp5, Chmp6, Chmp7, Chn2, Chordc1, Chp1, Chpf, Chpf2, Chrac1, Chrnb2, Chst10, Chst11, Chst12, Chst15,
Chtf18, Chtf8, Chtop, Chuk, Churc1, Ciao1, Ciao2a, Ciao2b, Ciao3, Ciapin1, Ciart, Cib1, Cib2, Cic, Ciita, Cilk1, Cinp, Cip2a, Cipc, Cirbp, Cirsr, Cisd1, Cisd2, Cisd3, Cish,
Cit, Cited2, Ciz1, Ckap2, Ckap2l, Ckap5, Cklf, Cks1b, Clasp1, Clasp2, Clasrp, Clba1, Clca3a2, Clcc1, Clcn2, Clcn3, Clcn4, Clcn5, Clcn6, Clcn7, Clcnkb, Cldn12, Cldn34c1, Cldnd1, Clec10a,
Clec16a, Clec2d, Clec5a, Clec7a, Clhc1, Clic1, Clic4, Clic5, Clint1, Clk1, Clk2, Clk4, Cln3, Cln5, Cln6, Clns1a, Clp1, Clpb, Clpp, Clptm1, Clptm1l, Clpx, Clstn1, Clstn3, Clta,
Cltb, Cltc, Cluh, Cmah, Cmas, Cmc1, Cmc2, Cmc4, Cmip, Cmpk1, Cmpk2, Cmss1, Cmtm3, Cmtm6, Cmtm7, Cmtr1, Cmtr2, Cnbd2, Cnbp, Cndp2, Cnep1r1, Cnih1, Cnih4, Cnksr3, Cnn2,
Cnnm2, Cnnm3, Cnnm4, Cnot1, Cnot10, Cnot11, Cnot12, Cnot2, Cnot3, Cnot4, Cnot6, Cnot6l, Cnot7, Cnot8, Cnot9, Cnp, Cnppd1, Cnpy1, Cnpy3, Cnr2, Cnrip1, Cnst, Cntd1, Cntn2, Cntnap5c,
Cntrl, Cntrob, Coa3, Coa4, Coa5, Coa6, Coa7, Coa8, Coasy, Cobll1, Cog1, Cog2, Cog3, Cog4, Cog5, Cog6, Cog7, Cog8, Coil, Col11a2, Col15a1, Col5a3, Colgalt1, Commd1, Commd10,
Commd1b, Commd2, Commd4, Commd5, Commd6, Commd7, Commd8, Commd9, Comt, Comtd1, Cop1, Copa, Copb1, Copb2, Cope, Copg1, Copg2, Cops2, Cops3, Cops4, Cops5, Cops6, Cops7a, Cops7b, Cops8,
Cops9, Copz1, Coq10b, Coq2, Coq3, Coq4, Coq5, Coq6, Coq7, Coq8a, Coq8b, Coq9, Coro1a, Coro1b, Coro1c, Coro2a, Coro2b, Coro7, Cotl1, Cox10, Cox11, Cox14, Cox15, Cox16, Cox17,
Cox18, Cox19, Cox20, Cox4i1, Cox5a, Cox5b, Cox5b-ps, Cox6a1, Cox6b1, Cox6c, Cox7a1, Cox7a2, Cox7a2l, Cox7b, Cox7c, Cox8a, Coxfa4, Coxfa4l3, Cpap, Cpd, Cpeb2, Cpeb3, Cplane1, Cplane2, Cpne1,
Cpne2, Cpne4, Cpox, Cpq, Cpsf1, Cpsf2, Cpsf3, Cpsf4, Cpsf6, Cpsf7, Cpt2, Cptp, Cr1l, Cr2, Cracr2a, Cradd, Cramp1, Crat, Crb3, Crbn, Crcp, Creb1, Creb3, Creb3l2, Crebl2,
Crebrf, Crebzf, Creg1, Creld1, Creld2, Crem, Crim1, Crip1, Crip2, Cript, Cripto, Crk, Crkl, Crlf2, Crlf3, Crls1, Crmp1, Crnkl1, Crocc, Crot, Crtc1, Crtc2, Crtc3, Cry1, Crybg2,
Crygn, Cryl1, Cryz, Cryzl1, Cryzl2, Cs, Csde1, Cse1l, Csf1r, Csf2ra, Csf2rb, Csf2rb2, Csgalnact2, Csk, Csn3, Csnk1a1, Csnk1d, Csnk1g1, Csnk1g2, Csnk1g3, Csnk2a1, Csnk2a2, Csnk2b, Cspp1, Csrnp2,
Csrp1, Cst3, Cst7, Csta2, Cstb, Cstf1, Cstf2, Cstf2t, Cstf3, Ctbp1, Ctbs, Ctc1, Ctcf, Ctdnep1, Ctdp1, Ctdsp1, Ctdsp2, Ctdspl2, Ctf1, Cth, Ctif, Ctla2b, Ctnna1, Ctnna3, Ctnnb1,
Ctnnbip1, Ctnnbl1, Ctnnd1, Ctns, Ctr9, Ctsa, Ctsc, Ctsd, Ctse, Ctss, Ctsz, Cttn, Cttnbp2nl, Ctu1, Ctu2, Ctxn1, Cuedc2, Cul1, Cul2, Cul3, Cul4a, Cul4b, Cul7, Cul9, Cuta,
Cutc, Cux1, Cwc15, Cwc22, Cwc25, Cwc27, Cwf19l2, Cx3cr1, Cxcl10, Cxcl2, Cxcr5, Cxcr6, Cxxc1, Cyb561, Cyb561a3, Cyb561d1, Cyb561d2, Cyb5a, Cyb5b, Cyb5d1, Cyb5d2, Cyb5r1, Cyb5r4, Cyb5rl, Cyba,
Cybb, Cybc1, Cyc1, Cycs, Cyfip1, Cyfip2, Cyhr1, Cyld, Cyp2u1, Cyp2w1, Cyp46a1, Cyp4f13, Cyp4f16, Cyp4v3, Cyp51, Cyren, Cyrib, Cystm1, Cyth1, Cyth2, Cyth4, Cytip, Czib, D16Ertd472e, D17H6S53E,
D2hgdh, D3Ertd751e, D5Ertd579e, D630036H23Rik, D830039M14Rik, D8Ertd738e, D930048N14Rik, Daam1, Dab2, Dab2ip, Dact3, Dad1, Dag1, Dagla, Daglb, Dalrd3, Dap, Dap3, Dapk2, Dapk3, Dapp1, Dars1, Dars2, Daxx, Dazap1,
Dazap2, Dbf4, Dbi, Dbil5, Dbndd2, Dbnl, Dbp, Dbr1, Dbt, Dcaf1, Dcaf10, Dcaf11, Dcaf12, Dcaf13, Dcaf15, Dcaf17, Dcaf4, Dcaf5, Dcaf6, Dcaf7, Dcaf8, Dcakd, Dcbld2, Dclre1a, Dclre1b,
Dclre1c, Dcp1a, Dcp1b, Dcp2, Dcph1, Dcps, Dcst1, Dctd, Dctn1, Dctn2, Dctn3, Dctn4, Dctn5, Dctn6, Dctpp1, Dcun1d1, Dcun1d2, Dcun1d3, Dcun1d4, Dcun1d5, Dcxr, Dda1, Ddb1, Ddb2, Ddc,
Ddhd1, Ddhd2, Ddi2, Ddias, Ddit3, Ddit4l, Ddost, Ddr1, Ddt, Ddx1, Ddx10, Ddx17, Ddx18, Ddx19a, Ddx19b, Ddx20, Ddx21, Ddx23, Ddx24, Ddx25, Ddx27, Ddx39a, Ddx39b, Ddx3y, Ddx41,
Ddx42, Ddx46, Ddx47, Ddx49, Ddx50, Ddx51, Ddx52, Ddx54, Ddx55, Ddx56, Ddx59, Ddx60, Deaf1, Decr1, Dedd, Dedd2, Def6, Degs1, Dek, Dele1, Dennd10, Dennd1a, Dennd1b, Dennd1c, Dennd2c,
Dennd2d, Dennd3, Dennd4a, Dennd4b, Dennd6a, Dennd6b, Denr, Depdc1a, Depdc1b, Depdc5, Deptor, Dera, Derl1, Derl2, Derl3, Derpc, Des, Desi1, Desi2, Det1, Dexi, Dffa, Dffb, Dgat1, Dgcr6,
Dgcr8, Dgkd, Dgkg, Dgkh, Dgkq, Dgkz, Dglucy, Dguok, Dhcr7, Dhdds, Dhfr, Dhodh, Dhps, Dhrs1, Dhrs11, Dhrs13, Dhrs3, Dhrs7, Dhrs7b, Dhtkd1, Dhx15, Dhx16, Dhx29, Dhx30, Dhx32,
Dhx33, Dhx34, Dhx35, Dhx36, Dhx37, Dhx38, Dhx40, Dhx58, Dhx8, Dhx9, Diablo, Diaph1, Diaph2, Diaph3, Dido1, Dimt1, Dip2a, Dip2b, Dipk1a, Dis3, Dis3l2, Disp1, Disp2, Dkc1, Dld,
Dlec1, Dlg1, Dlg4, Dlgap4, Dlgap5, Dll3, Dlst, Dlx1, Dlx4, Dmac1, Dmac2, Dmap1, Dmpk, Dmtf1, Dmwd, Dmxl1, Dna2, Dnaaf1, Dnaaf10, Dnaaf19, Dnaaf4, Dnaaf5, Dnaaf6, Dnah1, Dnah17,
Dnah2, Dnai1, Dnai2, Dnai3, Dnai4, Dnai7, Dnaja1, Dnaja2, Dnaja3, Dnajb1, Dnajb11, Dnajb12, Dnajb13, Dnajb14, Dnajb2, Dnajb4, Dnajb5, Dnajb6, Dnajb9, Dnajc1, Dnajc10, Dnajc11, Dnajc12, Dnajc13, Dnajc14,
Dnajc15, Dnajc16, Dnajc17, Dnajc18, Dnajc19, Dnajc2, Dnajc21, Dnajc22, Dnajc24, Dnajc25, Dnajc28, Dnajc3, Dnajc30, Dnajc4, Dnajc5, Dnajc6, Dnajc7, Dnajc8, Dnajc9, Dnal1, Dnal4, Dnali1, Dnase1l1, Dnase2a, Dnhd1,
Dnlz, Dnm1l, Dnm2, Dnm3, Dnmt1, Dnmt3a, Dnpep, Dnph1, Dntt, Dnttip1, Dnttip2, Dock1, Dock10, Dock11, Dock2, Dock4, Dock6, Dock8, Dock9, Dohh, Dok1, Dok2, Dok3, Dolk, Donson,
Dop1a, Dop1b, Dot1l, Dpagt1, Dpcd, Dpep2, Dpf1, Dpf2, Dph1, Dph2, Dph3, Dph5, Dph6, Dph7, Dpm1, Dpm2, Dpm3, Dpp3, Dpp8, Dpp9, Dpy19l1, Dpy19l3, Dpy19l4, Dpy30, Dpysl2,
Dr1, Dram1, Drap1, Drc10, Drc11, Drc2, Drc3, Drc4, Drc7, Drc8, Drg1, Drg2, Drosha, Dsc2, Dscc1, Dsn1, Dstyk, Dtd1, Dtd2, Dtl, Dtnbp1, Dtwd1, Dtwd2, Dtx2, Dtx3l,
Dtx4, Dtymk, Dus1l, Dus2, Dus3l, Dus4l, Dusp1, Dusp10, Dusp12, Dusp14, Dusp18, Dusp19, Dusp2, Dusp22, Dusp23, Dusp28, Dusp3, Dusp5, Dusp6, Dusp7, Dusp8, Dut, Dvl1, Dvl2, Dvl3,
Dxo, Dydc1, Dym, Dync1h1, Dync1i2, Dync1li1, Dync1li2, Dync2h1, Dync2i1, Dync2li1, Dynll1, Dynlrb1, Dynlrb2, Dynlt1, Dynlt2b, Dynlt4, Dyrk1a, Dyrk1b, Dyrk2, Dyrk3, Dyrk4, Dzank1, Dzip3, E030030I06Rik, E130116L18Rik,
E130208F15Rik, E2f2, E2f3, E2f4, E2f7, E2f8, E4f1, Eaf1, Eaf2, Eapp, Ears2, Ebag9, Ebf1, Ebi3, Ebna1bp2, Ebp, Ebpl, Ecd, Ece1, Ece2, Echdc1, Echdc2, Echs1, Eci2, Ecpas,
Ecsit, Ect2, Edc4, Edem1, Edem2, Edem3, Edf1, Edrf1, Eea1, Eed, Eef1a1, Eef1akmt1, Eef1akmt2, Eef1akmt3, Eef1akmt4, Eef1b2, Eef1d, Eef1e1, Eef1g, Eef2, Eef2k, Eef2kmt, Eefsec, Eeig1, Eeig2,
Efcab11, Efcab12, Efcab14, Efcab7, Efcab9, Efemp2, Efhb, Efhd2, Efl1, Efna1, Efnb1, Efr3a, Eftud2, Egf, Egln1, Egln2, Egr1, Egr2, Egr3, Ehbp1, Ehbp1l1, Ehd1, Ehd3, Ehd4, Ehf,
Ehhadh, Ehmt1, Eid1, Eid2b, Eif1, Eif1a, Eif1ad, Eif1ax, Eif1b, Eif2a, Eif2ak1, Eif2ak2, Eif2ak3, Eif2b1, Eif2b2, Eif2b3, Eif2b4, Eif2b5, Eif2d, Eif2s1, Eif2s2, Eif2s3x, Eif2s3y, Eif3a, Eif3b,
Eif3c, Eif3d, Eif3e, Eif3f, Eif3g, Eif3h, Eif3i, Eif3j1, Eif3k, Eif3l, Eif3m, Eif4a1, Eif4a2, Eif4a3, Eif4b, Eif4e, Eif4e2, Eif4e3, Eif4ebp1, Eif4ebp2, Eif4enif1, Eif4g1, Eif4g2, Eif4g3, Eif4h,
Eif5, Eif5a, Eif5a2, Eif5b, Eif6, Eipr1, Elac1, Elac2, Elavl1, Elf1, Elf2, Elf3, Elf4, Elf5, Elk3, Elk4, Ell, Ell2, Elmo1, Elmo2, Elmod2, Elmod3, Eloa, Elob, Eloc,
Elof1, Elovl1, Elovl5, Elovl6, Elovl7, Elp1, Elp2, Elp3, Elp5, Elp6, Emc1, Emc10, Emc2, Emc3, Emc4, Emc6, Emc7, Emc8, Emd, Eme1, Eme2, Emg1, Emid1, Eml2, Eml3,
Eml4, Emsy, Endou, Endov, Engase, Enkd1, Enkur, Enox2, Enpp1, Enpp4, Enpp5, Ensa, Entpd1, Entpd5, Entpd6, Entpd7, Entr1, Entrep3, Eny2, Eogt, Ep300, Ep400, Epas1, Epb41, Epb41l1,
Epb41l2, Epb41l4b, Epb41l5, Epc1, Epg5, Epha7, Ephb6, Epm2aip1, Epn1, Epn2, Epo, Epop, Epor, Eprs1, Eps15, Eps15l1, Eps8, Eps8l2, Epsti1, Eral1, Erbin, Ercc1, Ercc2, Ercc3, Ercc4,
Ercc5, Ercc6l, Ercc6l2, Ercc8, Erg28, Ergic1, Ergic2, Ergic3, Erh, Eri1, Eri2, Eri3, Erich1, Erich3, Erich6, Erlec1, Erlin1, Erlin2, Ermp1, Ern1, Ero1a, Ero1b, Erp29, Erp44, Esco1,
Esco2, Esd, Esf1, Espl1, Espnl, Esrra, Ess2, Esyt1, Esyt2, Esyt3, Etaa1, Etf1, Etfa, Etfb, Etfbkmt, Etfdh, Etfrf1, Etl4, Etnk1, Etv3, Etv4, Etv5, Etv6, Eva1b, Eva1c,
Evi2a, Evi2b, Evi5, Evl, Ewsr1, Exd1, Exd2, Exo1, Exo5, Exoc1, Exoc2, Exoc3, Exoc4, Exoc5, Exoc6b, Exoc7, Exoc8, Exog, Exosc1, Exosc10, Exosc2, Exosc3, Exosc4, Exosc5, Exosc7,
Exosc8, Exosc9, Ext1, Ext2, Extl2, Extl3, Eya1, Eya2, Eya3, Ezh1, Ezr, F2r, F2rl3, F8, F8a, Fa2h, Faah, Faap100, Faap20, Faap24, Fabp5, Fadd, Faf1, Faf2, Fah,
Fahd2a, Faim, Fam110a, Fam111a, Fam114a2, Fam117b, Fam120b, Fam120c, Fam124b, Fam131b, Fam13b, Fam149b, Fam151b, Fam161a, Fam161b, Fam167a, Fam168a, Fam168b, Fam171a1, Fam171b, Fam174a, Fam174c, Fam185a, Fam193a, Fam193b,
Fam204a, Fam20b, Fam216a, Fam219a, Fam219b, Fam220a, Fam221a, Fam222b, Fam227a, Fam227b, Fam229b, Fam234a, Fam241b, Fam32a, Fam3c, Fam43a, Fam50a, Fam53a, Fam53b, Fam53c, Fam72a, Fam76a, Fam76b, Fam78a, Fam81a,
Fam89a, Fam89b, Fam8a1, Fam91a1, Fam98a, Fam98b, Fam98c, Fan1, Fanca, Fancb, Fancc, Fancd2, Fance, Fancf, Fancg, Fanci, Fancl, Fancm, Fank1, Far1, Farsa, Farsb, Fasl, Fastk, Fastkd1,
Fastkd2, Fastkd3, Fastkd5, Fau, Faxc, Fbf1, Fbh1, Fbl, Fblim1, Fbrsl1, Fbxl12, Fbxl13, Fbxl14, Fbxl17, Fbxl18, Fbxl19, Fbxl2, Fbxl20, Fbxl21, Fbxl3, Fbxl4, Fbxl6, Fbxl8, Fbxl9, Fbxo10,
Fbxo11, Fbxo22, Fbxo24, Fbxo25, Fbxo28, Fbxo31, Fbxo32, Fbxo33, Fbxo34, Fbxo36, Fbxo38, Fbxo42, Fbxo43, Fbxo45, Fbxo46, Fbxo48, Fbxo5, Fbxo6, Fbxo7, Fbxo8, Fbxo9, Fbxw10, Fbxw11, Fbxw17, Fbxw2,
Fbxw4, Fbxw5, Fbxw7, Fbxw8, Fbxw9, Fcer1a, Fcer1g, Fcf1, Fcgr3, Fcgr4, Fcho1, Fchsd1, Fchsd2, Fcor, Fcsk, Fdft1, Fdps, Fdx2, Fdxacb1, Fdxr, Fech, Fem1a, Fem1b, Fem1c, Fen1,
Fer1l4, Fermt3, Ferry3, Fes, Fetub, Fez2, Ffar4, Fgd2, Fgd3, Fgd6, Fgf9, Fgfbp3, Fgfr1op2, Fgfrl1, Fgl2, Fgr, Fh1, Fhad1, Fhip1b, Fhip2a, Fhit, Fhod1, Fhod3, Fibp, Ficd,
Fig4, Fignl1, Fimp1, Fip1l1, Fis1, Fitm2, Fiz1, Fkbp1a, Fkbp1b, Fkbp2, Fkbp3, Fkbp4, Fkbp8, Fkbpl, Flad1, Flcn, Fli1, Flii, Flna, Flnb, Flot1, Flot2, Flt3l, Flvcr1, Flywch1,
Fmc1, Fmnl1, Fmnl3, Fmo5, Fmr1, Fn3k, Fn3krp, Fnbp1, Fnbp4, Fndc11, Fndc3a, Fnta, Fntb, Fos, Fosb, Fosl2, Foxa3, Foxd2, Foxj1, Foxj3, Foxk1, Foxk2, Foxm1, Foxn2, Foxn3,
Foxo1, Foxo3, Foxo4, Foxp1, Foxp4, Foxred1, Foxs1, Fpgs, Fpgt, Fra10ac1, Frat1, Frat2, Frg1, Frg2f1, Frmd4a, Frmd4b, Frmd5, Frmd6, Frmd8, Frs2, Frs3, Fry, Fryl, Fscn1, Fscn3,
Fstl3, Fth1, Ftl1, Fto, Ftsj1, Ftsj3, Fubp1, Fubp3, Fuca1, Fuca2, Fundc1, Fundc2, Furin, Fus, Fut7, Fut8, Fuz, Fv1, Fxn, Fxr2, Fxyd5, Fyb1, Fyco1, Fyn, Fyttd1,
Fzd5, Fzd6, Fzd7, Fzr1, G2e3, G3bp1, G3bp2, G430095P16Rik, G6pc3, G6pdx, Gaa, Gab3, Gabarap, Gabarapl2, Gabpa, Gabpb1, Gabpb2, Gadd45a, Gadd45b, Gadd45g, Gadd45gip1, Gak, Gale, Galk2, Galns,
Galnt1, Galnt10, Galnt12, Galnt2, Galnt4, Galnt7, Galr3, Galt, Gamt, Gan, Ganab, Ganc, Gapdh, Gapt, Gapvd1, Gar1, Garin3, Garin5a, Garnl3, Garre1, Gars1, Gart, Gas2, Gas2l1, Gata1,
Gata3, Gatad1, Gatad2a, Gatad2b, Gatb, Gatc, Gatd1, Gatd3a, Gba1, Gba2, Gbf1, Gbp10, Gbp4, Gbp5, Gbp6, Gbp7, Gbp8, Gbp9, Gca, Gcat, Gcc1, Gcc2, Gcdh, Gch1, Gchfr,
Gclc, Gclm, Gcn1, Gcsh, Gdap2, Gde1, Gdf5, Gdf9, Gdi2, Gdpd5, Gdpgp1, Gem, Gemin2, Gemin4, Gemin5, Gemin6, Gemin7, Gemin8, Gen1, Get1, Get3, Get4, Gfap, Gfm1, Gfm2,
Gfod1, Gfod2, Gfpt1, Gfpt2, Gfus, Gga1, Gga3, Ggact, Ggct, Ggcx, Ggn, Ggnbp1, Ggnbp2, Ggps1, Ggt1, Ggt7, Ggta1, Ghdc, Ghitm, Gid4, Gid8, Gigyf2, Gimap1, Gimap4, Gimap5,
Gimap6, Gimap7, Gimap8, Gin1, Ginm1, Gins1, Gins2, Gins3, Gins4, Gipc1, Gipc3, Git1, Git2, Gk, Gk5, Gkap1, Gla, Glb1, Glb1l, Glcci1, Gle1, Glipr1, Glmn, Glmp, Glod4,
Glp1r, Glrp1, Glrx, Glrx2, Glrx3, Glrx5, Gls, Gls2, Glt28d2, Glt6d2, Glt8d1, Gltp, Glud1, Glul, Glyr1, Gm10382, Gm10384, Gm10392, Gm10428, Gm10642, Gm10643, Gm10644, Gm10699, Gm10715, Gm10717,
Gm10719, Gm10722, Gm10778, Gm10941, Gm11168, Gm11175, Gm11992, Gm12258, Gm14137, Gm14325, Gm14401, Gm14403, Gm14406, Gm14443, Gm14444, Gm14548, Gm15557, Gm16253, Gm17349, Gm17490, Gm20390, Gm20403, Gm20431, Gm20441, Gm20449,
Gm20458, Gm20479, Gm20503, Gm20517, Gm20521, Gm20661, Gm20695, Gm20696, Gm20708, Gm21738, Gm21974, Gm21985, Gm21992, Gm26920, Gm26938, Gm26965, Gm27021, Gm27029, Gm28036, Gm28041, Gm28042, Gm28043, Gm28044, Gm28047, Gm28051,
Gm28053, Gm28539, Gm28557, Gm28778, Gm29094, Gm29394, Gm29427, Gm29609, Gm2a, Gm3336, Gm3604, Gm37240, Gm37988, Gm42688, Gm42878, Gm43302, Gm43552, Gm43738, Gm44503, Gm49342, Gm49486, Gm5113, Gm5134, Gm527, Gm5444
